Kinase: LCK (LCK proto-oncogene, Src family tyrosine kinase)
Species: Homo sapiens
Database: KEA3, STRING library
Content: functional partners from STRING

Associated proteins (2227):
DLK1, ITGA2, ADRA2B, TNFRSF8, SETD1A, CAPN2, MGAM, ARHGAP5, UBE3B, GSN, LAIR1, IL21, HLA-DPB1, JUNB, RGS14, GPR174, CD40LG, HTN3, EYA1, E2F2, ICAM2, SPTB, PBRM1, RGS2, PTPRS,
MX2, NOMO2, PCDH18, PPM1K, PTPRB, HSPB2, PIK3CB, PLCH1, IL18, ARL4D, TNFRSF1A, GOPC, DSG3, PPP1CA, CDK4, C1QTNF6, GNAQ, MBP, CAPNS1, MPP2, OCRL, TRIM33, IRF4, CTAG1A, SART3,
GPN2, RAP2C, RPTOR, SAMD5, APPL1, HSPA8, CAV1, BACE1, RPS6KB2, P2RY8, MPL, CAT, ENO1, EPHB2, TIAM1, GIT2, CSAD, EVL, NFKBID, CDK16, GRIN2A, LTB, SPIB, RCSD1, DGKA,
NTF4, CRH, KIF11, RHOT1, CDKN2B, ANXA5, NGFR, ARL10, ITGAL, LYL1, WDR55, UBASH3B, PTPN21, TXK, PELP1, RAD51, SIN3A, CCND3, GDF15, NRROS, GFI1, EFNB3, H4C1, RARA, DLG3,
WASF2, RASL11A, SAG, SLC30A8, WDFY4, ZBTB7B, TNFRSF13C, JAK2, NCK1, RXRA, CSF2RA, NUP153, WASF1, PPM1G, MAPK11, IFNA1, SYT7, IL11, GIT1, BIRC2, CD247, PTPRN, TJP1, MEIS1, SLC39A1,
JCHAIN, CPD, AIRE, AICDA, C1R, SOS1, PXN, FOXL2, LMO2, MAPKAPK5, ISG15, PTPRH, ITPKC, CELF1, LOX, PARD3, CIB1, PDK2, SLAMF6, PRF1, DBNL, FKBP11, DPT, TRIM21, E2F4,
CEBPE, SELPLG, SNAI1, PAK4, TP53, RFTN1, PARVG, MIB2, RHOU, BCL11A, DLG4, GLI1, HNRNPC, TNF, SOD1, AFAP1L2, EGFLAM, ERBIN, TLR4, UAP1L1, IQSEC1, CDK3, BMP4, HLA-DRB5, IKBKG,
MKNK2, LMO1, ANXA2, ZBTB32, VPREB1, RRAD, IL19, ABI2, MET, CD19, UBASH3A, FES, CIITA, TNFSF10, HOXA10, SMAD4, IL12A, PTPRR, ARL1, AXIN2, CASK, ITGB3, NR5A1, UGCG, HSP90B1,
SLC6A7, SOCS5, RNF41, NKAP, CFTR, TNFRSF4, HSPA9, MDM2, RAB39B, FOXM1, INHBE, IRF3, IL12B, TYROBP, MZB1, MAP4K1, CCL3, CDKN1A, VAMP7, ICA1, ARL9, TLR9, ZDHHC3, CRP, E2F1,
PSD4, CDKL1, AMBP, EZH2, PTPRCAP, RND3, MYL2, NAA25, RAG1, HSPD1, VAMP3, TLR7, TAF1L, MYD88, AKT3, NT5C, NMT1, CXCR5, CACNA1F, SOCS3, NCKAP1, MPP3, HNRNPL, ERO1A, ITSN2,
MED25, TRIB1, MAPK1, MRPL16, IRF1, MSN, ERLEC1, ENPEP, CUL4B, IRGM, MDK, CRK, ARL8A, TRAF2, NFKBIE, SH3GL1, CCR2, CD244, PLCZ1, MCM7, AZI2, CYTIP, SH2D4A, FOXO4, CCL19,
CTSA, ACP1, NOS3, GAK, OMG, RRAS2, ZDHHC2, CDKN1C, KAT2B, GSTM3, AGTPBP1, HNRNPA2B1, EIF4G1, RHOF, ABCG1, CX3CR1, SCRIB, PIK3C3, IL9, SHANK2, CCL22, USP5, CAMK2B, NR1H4, MMP12,
GATA4, RAB5A, KCNA3, FCGR3A, HLA-DPA1, ZFPM1, HRAS, H4C13, LYST, PPP1R12A, NR4A1, CABIN1, TEK, EGR1, NFKB2, CD151, ACAP1, UBE2O, IL17F, LIME1, ACKR2, ABCA1, HUNK, RAB2B, SPEN,
PREP, GRIP1, TBKBP1, KCNMA1, CHEK2, SOX13, ENO3, SOD2, LGALS9, EPOR, RGS20, TRAF7, SETD2, TLR10, MAP2K7, IL12RB2, RUNX1, CD209, IL13RA2, PACSIN2, RAF1, GDF5, IL4, PDP1, TNFRSF25,
NHERF4, CYP11B1, ITGB7, GDF9, MAOA, SHH, ATP7A, GPS2, GALC, NCK2, ABHD17B, PIM1, PIK3C2B, FAM174C, SRC, CCL2, PTPN4, FAS, CXCR2, PTPN14, LIN28B, LTA, ITM2A, PDIK1L, WAS,
KIF5A, NXT2, ETV6, TAF7, SNX9, ART1, BLNK, PDGFRB, C5, H4C15, KLF1, RORC, GLIS2, MTOR, HSPA5, MAP2K2, TSSK4, CDC25C, CRKL, HIF1A, TLR1, SERPINB1, MAPK6, RAD51C, RPL10,
EFNB2, MLLT10, CCNA2, TNFRSF9, ZNF24, RASGRF2, TGFB2, PNCK, ADRA1D, STAT1, CREB1, INHBB, WDTC1, PARP1, MADCAM1, GAD1, TOM1L1, CSNK2B, CD1E, PPP2CA, GDF6, EPS8, GOLGA7, ENG, EPS15L1,
FOS, GRAPL, ATG3, FOXP1, BCL2L11, UBE2U, IRS4, RORA, RTL10, IRF7, RAB37, PRNP, UNC13D, REN, POU2F1, STK4, EPHA4, EFNA2, ARF4, HOXA9, MCM2, LRIT3, H2AX, ITGB5, WDR64,
PDCD1, ITGA4, CLIP4, PRKACG, TLX3, ENO4, CAMK2A, PDCD1LG2, RHBDL3, CD79A, PDHX, KAT6A, CCNE1, TCL1B, RGS11, CYP7A1, FDX1, H4C6, PDZK1, STAM, SLC11A2, PPP1R16B, CRTAM, IL23R, SLC4A1,
SDCBP, NFKB1, APBB1IP, STS, HCK, GTSF1, RHOG, SATB1, TBCE, HSPA1A, IGDCC3, LAD1, PPIA, CD59, LRRK2, EPHB1, CALM1, MAP2K6, UBE2J1, PLCE1, FOSL1, HLA-DQA1, BMP8A, RAC3, RABGEF1,
HAX1, EPO, CFB, RGS16, KLRK1, CD44, HGF, PRKG1, GNG2, CA2, POU5F1, ULK3, TMEM203, DNM2, HSPA4, GSK3A, APOA1, CREB3, HDAC6, APC2, NOTCH3, LNX1, SMARCC2, LNX2, CD8A,
SHC2, SOS2, IRF5, BPTF, PAG1, SLC39A2, MPO, FLT3, CPVL, PTH, YWHAQ, TRAP1, KIF21B, SPTA1, ERVW-1, EPHA5, DNAJC27, MALT1, CSF1R, FASLG, PLCL2, PSEN1, IL5, HDAC1, IL1R2,
AXIN1, SOCS1, JAG2, MAP1B, SPN, MAPK15, ITPR1, NFATC1, LGALS4, ZDHHC21, GLI3, TLN1, TRAF1, RRAS, STAM2, ESR1, LYZ, UBE2R2, TYR, TSSK1B, LEFTY2, ATXN2L, CDK2, UBE2E3, ARHGAP27,
CENPE, CLIC2, FGF2, SLC11A1, TBP, ZNF143, AR, LIN7A, UBE2W, TSSK2, AIF1, PSMC6, BLK, PRDM16, IL13RA1, NXF1, DGKB, MPHOSPH8, INHBA, WASF3, H4C2, DNMT3A, TAL1, USP8, SHC1,
RHOC, CDKN2C, BUB1B-PAK6, CXCL10, UBE2K, RAB12, IRF8, RGS8, CYP21A2, GSK3B, WIPF1, GPR171, CASP10, TOB1, ORAI3, DOK5, IL1B, PIK3R5, CD74, GEM, ACTN1, BCL10, DOK1, DIRAS2, NHERF1,
TNFSF4, AFF1, TMC8, BANF1, GZMK, PKLR, MAPK8, BMP6, IL6R, TRPM7, CXCR4, LY75, EIF4EBP1, SERPINB3, PLCG2, PPM1B, DERL3, NXF2B, ARL8B, PTPN11, GPR18, MAP2K3, CD83, RIT2, RPS6,
RPS6KB1, MME, TRIM23, KMT2A, RGS13, NUP214, MPEG1, ACP5, RASAL3, MAP1LC3A, TRAF3, GRB7, INPPL1, CD24, TLX1, PKM, MFNG, RAB39A, VCP, PPP5D1P, TNFRSF13B, RHEBL1, RERG, CTRL, RBPJ,
ERO1B, PLA2G4A, VPS35, DLL4, NUTF2, PIK3CD, ADGRE1, P4HB, RB1, PARD6B, PTPN9, MAPK4, IL7R, KLRF1, FLOT2, DUSP2, SOX2, DSE, TNFRSF10A, MAML1, PTPRA, GDF3, MAPK13, CD8B, RPS3A,
CD68, CDK18, CASP9, HLA-DQA2, SLA2, OPRK1, EPHA6, GMPS, PLAU, ATXN2, EPHA3, IFNGR1, EDA2R, SCAF11, MS4A1, PBX1, BMX, RICTOR, ZNF148, IL15RA, EFNA3, MARCKS, PRKAR1A, UBE2I, IKZF3,
LIN7C, VCL, SQSTM1, FKBP2, PSMD1, MOG, IL21R, ACTA1, DOLPP1, PUM2, FMNL1, HLA-DQB2, SSTR3, CD93, NEK6, JAK1, LAT, RHOBTB3, LLGL1, FUT4, TP53RK, SERPINB8, FBXL2, GP5, RACK1,
GYS2, TXN, SYNJ2BP, CSF3, IFNA2, DUSP10, TAF1, COPB1, HCST, STMN1, SMAD7, GCM2, VEGFA, TLR6, ZDHHC6, CANX, AQP5, DSTN, HLA-C, RAB25, KIF5C, CREB3L4, SLA, ETS2, ARHGEF1,
SP1, HSPG2, FOXO3, PECAM1, BMP8B, WDR48, CD1A, PRKCQ, CAPN8, POLB, KIR2DL3, OCLN, CCL17, ELMO3, OGT, OGA, ARL4A, HSPBP1, MAPKAPK2, STK40, PFN1, CD3E, PACSIN3, GPC1, ARRDC5,
IL2RA, NCR1, TRAPPC11, ITPR3, UBE2Z, SH2B3, YWHAH, DLL1, HSD11B2, TCF3, SERPINA1, IL3RA, NSF, TESPA1, SLC2A3, MYCN, NEDD9, MAP3K1, KCNN4, ARL17A, RABEPK, SHC4, FCER2, CCNT1, CD276,
GLO1, ERBB2, PRKDC, EOMES, DPP4, AGXT, PSMD5, RAB7A, SMAD2, PROM1, PDZD7, SMAD3, NIM1K, CCR1, TAF6, SELL, MYC, LAX1, RERGL, EEA1, RGCC, AHI1, PVR, CD27, PSMA7,
PDP2, TNFSF11, RAB14, CERS1, GGT2P, LGR5, SPI1, FCGR1A, DSG1, PLD2, NODAL, NEU2, ELOC, AGRN, PASK, DOCK2, DNMT3B, ID1, UBD, HFE, FOLH1, ARL5B, NOD2, TP63, ITGB2,
NGEF, DNASE1, PPP2R1B, BST2, PF4, ALB, LILRB3, FZD1, RGS21, RUNX2, FBXW7, TREM2, IL17A, SH2B2, NFKBIZ, PAPLN, CCNG1, STAT5A, PTPRC, STK11, PPIB, ARL4C, PPP6C, HSH2D, GAST,
GDF7, CASKIN2, SNAP23, DYRK1A, NF2, PI4KB, CD6, EP300, ITPKA, LRGUK, MYCL, NFE2, CATSPER1, SH3PXD2B, ENTPD1, TAB2, TNS3, GZMA, PRKAA1, PPM1N, TNS1, CCL21, CAMK2G, ELMO2, NOG,
FKBP14, FAM174A, TP73, MAP2K4, CTCF, BTLA, C14orf180, CR2, CDH5, FRS2, PRKCB, CENPV, RAB4A, SLC26A5, DAAM1, DUSP5, HMOX2, CYBA, SPP1, CTSH, KLRD1, IGHV3-43D, H2BC21, SKP2, ACTR2,
THRA, UNC119, AKT2, CCRL2, IQGAP2, IL3, BCL2A1, ITGAV, NPTN, WNT5A, GRID2IP, SREBF2, VCAM1, KIF4A, FANCD2, ATP2A3, LILRB1, PNP, HLA-DRB1, MKKS, FKBP1A, STK3, CLIC1, ARL3, LRP8,
PRKCZ, NR3C1, TNFAIP3, MMD, PREB, LAT2, NCKAP1L, RHOBTB2, IL6, RAB2A, MYBL2, PGR, NXT1, RAB11A, RGS7, IGHV3-15, CCNE2, PPP2R5A, PPP2R1A, DAAM2, WNT3A, IL32, JUP, CAMK2D, UBE2L3,
ARHGEF7, HELZ2, DUSP16, CD3G, RASGRP3, CD70, H4C12, SLC4A9, ADAM17, RAP1B, SEMA4F, PBX3, FGF1, BTK, PPM1L, IL12RB1, ELF4, ZDHHC7, ALDH16A1, EGR2, BIRC3, E2F5, WEE1, PLCB2, CHKA,
RAG2, TBC1D10C, TEN1-CDK3, PLCH2, CFLAR, DOCK8, FHDC1, CLIC4, KCNAB2, BIRC7, ERBB4, DAPP1, SGMS1, RAB27A, PTPRZ1, FKBP1B, FLT3LG, SYK, SRF, GAB1, PRDM10, MYL9, MCL1, MAP3K14, UBE3A,
CD34, GNLY, ISG20, CCL25, CD2AP, PTPRM, DOK3, RGS9, TGFB1, SELP, RASGRP1, TTC24, GNA11, GAD2, PPP2R5B, DRD1, SNCA, IL5RA, AJUBA, RGS18, MX1, KRAS, SERPINB6, P2RY10, PTCRA,
E2F3, FOXP3, RPL10L, TAGAP, PDGFB, POTEF, STAP1, PTPRN2, IL10RA, PPP1CB, VASP, ARF1, H4C14, SGK2, RELB, PTPRU, HAVCR2, EZR, MYO7A, CTSD, DDX3X, ATG5, ADAM15, GNAI2, GNAI1,
INF2, LPXN, RDX, AKT1, PLCB3, MRAS, PPM1D, PHKA2, ORAI1, ALG11, CXCL12, CARMIL2, TGFB3, NELFCD, HLA-DQB1, TGIF1, C1QA, PROCR, HBEGF, PARD3B, ARPC5, PPTC7, PAK5, GLI2, FKBP8,
RHOV, PIGA, PARK7, CCR3, CD55, YAP1, DTX1, PTPRT, CXCL13, ADORA2A, GGTLC3, BCL11B, SEC61B, PLCD3, BCR, PTGER4, ARF6, PACSIN1, THEMIS, TRAT1, MAP3K8, SLC7A5, BSG, UBE2D3, MKI67,
MCF2, RNPEP, SYNJ1, POMC, PLXNC1, CAV3, MICA, GRIP2, CDKN3, CDKL2, ID3, COPS5, HOXA7, APC, ZFYVE19, CD47, ETNK1, FRAT2, DIAPH2, FRS3, SST, HTT, RASL11B, UBE2A, ITK,
CD82, YY1, LAPTM5, GNB1, IDO1, RBX1, EYS, PIK3C2A, KIF13B, MAGI3, MYH9, ENO2, APOBEC3G, GADD45GIP1, KHDRBS1, CD7, ICOS, YARS1, BMP10, MAP3K3, LEFTY1, KIF16B, ANKRD17, MLLT1, ILKAP,
PRKCD, GYPA, WEE2, ASXL1, VAV2, CD226, MAP3K5, DEF6, PPP2R5C, EPHA2, SERPINB7, ATF3, EFNA4, HEY1, CTTN, BCL3, TSC2, NEK7, LDLR, CDK7, SERPINB2, ZFYVE1, LEF1, GIP, PTPRE,
MEF2C, SGK3, PDK1, GZMB, AGTRAP, NHERF2, GRK2, CD33, FMN1, PKMYT1, CD22, STIM1, MMP9, UBE2T, HTR1A, NPC1, CBLB, MSTN, CYP11B2, HLA-B, PPP2CB, S1PR1, HNRNPA1, GP9, SASH1,
TBX21, PPARG, CST11, RAB11FIP3, SIL1, NXF2, XRCC3, STUB1, CDK6, DKK1, PSTPIP1, DOCK1, FRMPD2, UBE2E1, MAF, SIT1, SOCS4, MAPKAPK3, H4C11, DNM1, ARL2, RABL2B, ZBTB1, PRR16, LRRK1,
MYB, CD86, NFIL3, STAT3, HCLS1, IL16, TSSK6, CDC14A, CD63, ITGA2B, PTPRJ, DOK6, BAG6, NFKBIA, DERA, RASGRP2, NME8, EDAR, PTK2B, CDC42, USH1C, FANCA, LAMP1, NRAS, DUSP12,
IL13, BIRC5, PTPN18, SLC9A1, TET2, CEPT1, ATG7, RHOB, PMAIP1, SIN3B, NUP98, CTAG1B, CASP8, MAP2K5, DIS3L2, ARL15, DNMT1, STYXL1, CCR7, MAPRE2, STAT5B, DNAJC6, IL1A, IGLL5, KIF22,
CLNK, CDH2, S1PR4, CARTPT, UAP1, DST, ABL1, MYSM1, CD1B, SLAMF8, EGFR, MAPK3, ACTG1, RAP1A, SHC3, MYO1F, TRIB3, SP3, INPP5D, ESR2, TNFSF13B, MTFR1L, EIF2S3, ADA, BMP7,
MSI2, UBE2C, ITPKB, RPS6KA1, ARHGEF25, ZDHHC17, ATAD2B, GBA1, BRD4, FCER1A, RASL10A, YWHAB, DOT1L, KLF4, CSNK2A2, NF1, FGF13, SLC3A2, SGK1, RASSF5, TNK1, CLPS, IGHV4-38-2, TNFSF14, ALDH2,
SRSF1, STK17B, SREBF1, KIT, TRPV4, SH2D1B, RASSF2, IGHV3-11, TCF4, TPR, DUSP4, ILK, RHEB, PPARD, SWAP70, GSKIP, AKAP13, ARHGAP9, AURKB, CCND1, CD163, SLC14A1, DHODH, ITGB1, POM121C,
CTNNB1, TIMP1, MAPK14, CDR1, SAMHD1, CASP1, AKNA, PPEF2, SOX4, CUL1, TLR2, LIMS1, GAS7, GNAI3, CREBBP, CAMK1D, DAPK3, RND1, IRAK4, ITCH, NR1H3, SULT2A1, INPP5B, RESP18, PLD1,
HGS, HBZ, PTPN3, CHEK1, CARD11, ADRB2, RGS4, IL1R1, GDF1, CRIPTO, LYN, MPZ, KITLG, AKAP1, DUSP1, RAB42, ARL5A, GNA15, HSP90AA1, NRARP, MAPK7, SIRPG, SMPD1, HACE1, SMURF2,
KAT2A, MECOM, PDZD2, FGF7, EPS8L1, ID2, SDC1, HNRNPK, PPP3CB, CSF2, TNFRSF18, ADGRE5, SPNS3, TRAF6, BACH2, PTPRG, S100B, DIRAS1, LONRF2, SH2D1A, CCND2, DLG2, MAP3K15, ARHGAP35, RGS19,
WHRN, GIMAP7, CD5, CHPT1, PRKACB, PPP3CC, CDKL4, STAT2, PIK3R1, PPM1F, RGS17, UBE2S, EIF2B3, JUN, DUSP6, BCL2L10, MUCL3, RAPGEF1, RASD2, FN1, PAK1, PDLIM1, IQGAP1, TSPAN8, RET,
OPRM1, CCR6, DUSP8, KIF20B, SKAP2, SEPTIN1, UBQLN1, HPGDS, PTPN20, PTPN23, SFN, PLCD1, C3, UBE2D4, TTC4, IDH2, PDLIM7, CCR8, CTLA4, PATZ1, FGFR1, BMI1, MAPK8IP3, CDH1, DUSP22,
TNPO2, CCR9, ATM, PTPN2, ITGAM, MLLT3, NECTIN2, PPP1CC, PPM1A, WT1, LCP1, ITIH4, DLG5, DICER1, RASGRP4, RASD1, PARD6A, IFNAR1, FCGR3B, PTEN, CDH17, CLPB, APOE, NXF3, RALB,
MTMR6, RAB7B, DCLRE1C, CCL4, ALG1L1P, HSD17B6, PIN1, CD9, ADCY10, SERPINB9, RAP2A, EFNA5, PTGS2, PPP5C, CIDEB, CEACAM1, TNFAIP8, DHDH, DDX51, AOC3, FOXN1, PAK3, PTPRD, NFATC2, RANBP10,
MAP3K2, CISH, GNAZ, LRRC8A, REL, PIM3, MAPK12, CASR, RAB4B, LCP2, CDKN2A, EIF4E, EPRS1, LCAT, STK38L, NANOG, IL10, PCSK7, LRRC20, TNS2, CD80, PPT1, SCARB1, CYLD, ZNF618,
PIDD1, DIABLO, STK10, AFDN, C8B, MAP1LC3B, UBE2N, TRPC4, KDM6A, CSF2RB, GZMH, POLH, PACS2, ITGAX, ADAM10, NCR3, PAX5, H3-7, DMC1, FRAT1, WDFY2, PTPN5, RANBP9, LIN28A, B2M,
IL7, CDC34, ARL14, UHRF2, OAS1, GRB2, ARPC1A, EPHA1, RELA, ADH1B, EGF, CD37, PCNP, CYP11A1, PTPRQ, WASL, ZDHHC20, APAF1, NPC1L1, TSLP, FMN2, LLGL2, NOTCH4, ANKHD1, RIN3,
CLEC7A, CALM3, AXL, ALAS2, F11R, EVPL, FLNA, RALGDS, ZBTB46, TNFRSF10B, GP6, BAZ1B, PVRIG, SH3BP2, MYLK4, E2F8, ABI1, FERMT3, RHOJ, SLC2A1, NES, BCAR1, UBE2L6, ALG2, TAL2,
AHR, HLX, KIF5B, PRKCE, BDNF, PSKH2, ATR, LEPR, NUMBL, TNK2, DECR1, PTPRK, CPA1, FKBP6, TNC, ARF5, SOCS2, G3BP1, TLR3, BCL2L1, STIM2, GNAO1, CTSE, FOXO1, CASP3,
IRS2, TRIB2, CDK1, PHLPP2, CCR5, ZNF235, CBLC, XCL1, AURKA, SH3KBP1, CEBPA, HSP90AB1, NEDD4, PLCL1, ICOSLG, PP2D1, RELN, PIK3CA, GATA2, FOSB, EPHA7, NOD1, IL27RA, BCL6, ETS1,
PSMD4, ETNK2, CAMK1, RASGRF1, IL4R, GRAP, MIB1, ELMO1, SLC67A1, RAC2, XCR1, TNFSF9, KLF2, RHOH, CDC37, DNAJB1, DOK4, IKZF2, UBR5, PRKCH, RPLP2, SH2D4B, DVL3, MARCKSL1, HSPB3,
FKBP4, HLA-E, MYL12A, UBE2G1, H4C16, SERINC2, BMP2, VWF, ARL13B, STAT4, NUMA1, UBE2E2, UBC, CASP7, PTK2, FCER1G, FKBP7, RND2, GRB10, FCGR2B, NEK2, SKP1, ALG1, SAMSN1, KIN,
FLT1, REM2, CLEC4M, YWHAG, PIM2, INPP5K, PTS, EIF2S1, DVL2, CD38, MAPT, HNRNPDL, XBP1, DDX41, ARL6, H4C5, TCL1A, CFL1, TICAM1, MON2, HHEX, ZNF831, SH3PXD2A, LGALS3, FKBP9,
H4C8, PRKCA, PAIP1, CTNND1, H4C3, RGS6, CELF2, CFL2, CD58, FGF3, CDKN2D, ITPA, SOCS6, JAG1, PITPNA, KIR2DL1, RHOD, RAC1, IRS1, BRCA1, GAPDH, DUSP3, HNF4A, KLRG1, SMG1,
CPLANE2, UGP2, CLIC6, JUND, ARHGAP15, POLM, PSMC1, NUMB, TLR5, TAF7L, PTPN6, TPI1, CCL5, NOTCH1, CLEC16A, GP1BA, FGD3, RGS10, PTPRF, FBXL20, CD96, USP32, ANGPT1, AFAP1, KDM6B,
NUP62, ZDHHC5, RGS1, GSTM2, RPS27A, MMP8, PLCB4, IGF1, THEMIS2, CORT, SLAMF1, PPP2R5E, NADK, ALPL, NOTCH2, THY1, HLA-DRA, FLNB, APP, PLCG1, TONSL, TPCN1, RALA, SH2D2A, NSMCE3,
TCF12, CLTC, CNOT1, NFATC3, E2F7, LTBR, TREML2, CD72, LMNB1, TSG101, ARHGEF6, IDH1, INHBC, MAPK10, ARPC1B, TNFRSF17, KIAA1614, KLRC1, GIMAP5, RGS5, UBE2B, YWHAE, GFI1B, PDPK1, CD160,
CD69, PHPT1, GGT1, GPR132, IGLL1, ITGA6, GATA3, CD84, PPA1, FMR1, PRKACA, DIRAS3, MED28, CHKB, PUM1, PIKFYVE, ITGAE, RAD51B, DNASE1L3, EGR3, TLR8, RHOBTB1, RAB11B, CDKAL1, RUNX3,
MAP2K1, MYLK, ARF3, ABI3, CDK9, TNFRSF14, CDR2, BATF, DVL1, AMH, PPP4C, XPO1, MELK, TRPA1, RABL2A, IL2RB, EBF1, EEF2, AURKC, TCF7, RGS12, CTNND2, TIGIT, GSTA4, SPG21,
H4C9, EFNA1, CSF3R, CLIC3, GDF2, HDAC3, RAD51D, CSK, VAV3, CD40, RIT1, NFAT5, IL2, FKBP10, RASA1, PPEF1, STAT6, SOCS7, JAK3, BECN1, SULT2B1, OPRD1, CD1D, SYNRG, LGALS1,
CXCR6, PHF6, BIRC6, F2, CYCS, EPS15, PAK2, IL22, NTF3, CSF1, RGS3, MAGT1, FCGR2A, PARD6G, PPP3R1, CD46, TOX, SKAP1, CLIC5, IFIT3, ERBB3, MAP3K6, NCOA2, CYBB, TRPV6,
CD274, THPO, DGKE, RHOT2, INHA, ARL17B, A1BG-AS1, EPCAM, FKBP5, IFNG, TPTE, IL1RN, LAG3, ICAM1, SIGLEC1, YWHAZ, ARL16, RASL12, KDR, CSN2, IFNL3, CXCL9, CLDN1, GUK1, TFRC,
STK38, INS-IGF2, EFNB1, PTPN22, KLRC2, NPM1, GRAP2, ARL11, CAMK1G, PLEK, PIK3R2, PRDM1, NKG7, PPP2R5D, NCF1, PSMB9, DPM1, APOB, PATJ, RASL10B, PTPN13, TAB1, ITSN1, BMP5, FLOT1,
RHOA, IL2RG, GAB2, CD2, DOK2, LY9, XIAP, PMEL, MAPK9, FKBP3, FKBP15, IKZF1, ERAS, PDE4A, FYN, PTPRO, BIN2, CD79B, SELE, PLAT, SLAMF9, KLRB1, INS, POU2AF1, KCNAB1,
ALG1L2, EIF2AK3, PACS1, ACTL6A, PRKAA2, SHANK1, HPRT1, GDF10, TRAF3IP3, IGSF8, FYB1, LDB1, VLDLR, TYK2, REM1, UBE2D2, NELFA, TSSK3, PTPA, ARPC5L, HSPB1, PTPN12, CD52, NR0B2, NGF,
FGR, ARL5C, INPP5J, FURIN, RPS6KA5, TNFRSF11A, MYO1G, TPT1, PLCB1, GDF11, BMP15, LRIT1, LY86, NCAM1, ZDHHC9, LEP, PLCD4, HOXB4, SERPINB5, SLAMF7, HIPK2, CLDN6, RASSF4, ESAM, HDAC7,
PRLH, ANKRD44, CD4, DOK7, SYNJ2, ACTB, INPP5E, CALR, CUL5, IL15, ATP5F1B, GATA1, FLNC, SMARCA4, ARHGAP17, DERL1, DNTT, DLG1, DDIT3, CORO1A, KIF13A, ASB9, PPM1E, FCMR, FADD,
CYP17A1, PDZD11, CTSW, PLEC, MYL12B, CAMLG, C1QC, MPDZ, CXCR3, CCNB1, ZBTB16, TRAF5, TNFRSF1B, ITGA5, YES1, PALS2, SERPINA4, SASH3, TAMALIN, HCCS, PTPN1, HNRNPUL1, VAV1, PI4KA, CDK17,
GRIN2B, RAP2B, CD53, FKBP1C, SCAP, MYOCD, IGF2, SLC2A4, KIF21A, DERL2, ICAM3, CD1C, BMP3, ZNF622, OAT, HLA-A, H4C4, GZMM, CD300A, ALCAM, ADRA1B, ZAP70, CSNK2A1, CDKN1B, PPP3CA,
CD81, PCP4, HDAC9, CBL, RHOQ, PI3, CD180, PIK3CG, CABYR, HDAC2, CD3D, TNFAIP1, MUC1, EPB41, CXCL8, TRADD, SIGLEC10, ELF2, CD48, TUB, UBE2D1, OS9, NOMO3, PIK3R3, CD28,
GYS1, PTPN7
